Organism: Candida albicans SC5314
Source: Gene Ontology annotations
Aspect: biological process
Evidence codes: IEA electronic annotation

Genes annotated directly (1):
- CAALFM_C210050WA (ubiquitin-specific protease): acts upstream of or within, IEA

GO term: protein K63-linked deubiquitination
A protein deubiquitination process in which a K63-linked ubiquitin chain, i.e. a polymer of ubiquitin formed by linkages between lysine residues at position 63 of the ubiquitin monomers, is removed from a protein.
Identifier: GO:0070536
Parent terms: is a protein deubiquitination
